RESACTIN A
Homo sapiens, DGIdb

Targets (4):
- NFE2L2 (NFE2 like bZIP transcription factor 2): DTC
- NR2F2 (nuclear receptor subfamily 2 group F member 2): DTC
- PAX8 (paired box 8): DTC
- SMAD3 (SMAD family member 3): DTC
